microRNA set: Sjogren's syndrome
Species: Homo sapiens
Database: miEAA, MNDR precursor

microRNAs (546):
hsa-mir-137, hsa-mir-1227, hsa-mir-519b, hsa-mir-217, hsa-mir-101-1, hsa-mir-488, hsa-let-7b, hsa-mir-9-2, hsa-mir-381, hsa-mir-3151, hsa-let-7a-3, hsa-mir-1302-8, hsa-mir-190b, hsa-mir-128-2, hsa-mir-500a, hsa-mir-619, hsa-mir-505, hsa-mir-181d, hsa-mir-98, hsa-mir-105-2, hsa-mir-25, hsa-mir-301a, hsa-mir-218-1, hsa-mir-1236, hsa-mir-320c-1,
hsa-mir-1233-1, hsa-mir-518a-1, hsa-mir-628, hsa-mir-605, hsa-mir-2861, hsa-mir-378i, hsa-mir-502, hsa-mir-92a-1, hsa-mir-423, hsa-mir-646, hsa-mir-198, hsa-mir-135a-1, hsa-mir-320a, hsa-mir-550b-1, hsa-mir-10b, hsa-mir-941-1, hsa-mir-671, hsa-mir-378f, hsa-mir-129-2, hsa-mir-492, hsa-mir-550b-2, hsa-mir-708, hsa-mir-187, hsa-mir-186, hsa-mir-153-1,
hsa-mir-616, hsa-mir-301b, hsa-mir-449a, hsa-mir-449b, hsa-mir-518e, hsa-mir-376c, hsa-mir-199b, hsa-mir-2355, hsa-mir-126, hsa-mir-1266, hsa-mir-124-1, hsa-mir-650, hsa-mir-299, hsa-mir-600, hsa-mir-1287, hsa-mir-1256, hsa-mir-302d, hsa-mir-611, hsa-mir-363, hsa-mir-19b-1, hsa-mir-503, hsa-mir-718, hsa-mir-26a-2, hsa-mir-33a, hsa-mir-569,
hsa-mir-184, hsa-mir-29b-2, hsa-mir-652, hsa-mir-455, hsa-mir-199a-2, hsa-mir-26a-1, hsa-mir-320b-1, hsa-mir-141, hsa-mir-135b, hsa-mir-518f, hsa-mir-615, hsa-mir-484, hsa-mir-30c-2, hsa-mir-514a-1, hsa-mir-345, hsa-mir-146b, hsa-mir-376a-2, hsa-mir-124-2, hsa-mir-1275, hsa-mir-26b, hsa-mir-378h, hsa-mir-106a, hsa-mir-571, hsa-mir-593, hsa-mir-125b-1,
hsa-mir-1180, hsa-mir-372, hsa-mir-450a-2, hsa-mir-324, hsa-mir-124-3, hsa-mir-99a, hsa-mir-451a, hsa-mir-575, hsa-mir-199a-1, hsa-mir-630, hsa-mir-1207, hsa-mir-133a-2, hsa-mir-130a, hsa-mir-509-2, hsa-mir-20a, hsa-mir-95, hsa-mir-515-1, hsa-mir-323a, hsa-mir-513a-2, hsa-mir-23a, hsa-mir-373, hsa-mir-1228, hsa-mir-422a, hsa-mir-378g, hsa-let-7a-2,
hsa-mir-765, hsa-mir-328, hsa-mir-516b-1, hsa-mir-452, hsa-mir-514a-2, hsa-mir-1271, hsa-mir-30a, hsa-mir-100, hsa-mir-511, hsa-mir-548a-2, hsa-mir-520e, hsa-mir-29a, hsa-mir-216a, hsa-mir-20b, hsa-mir-449c, hsa-mir-1245b, hsa-mir-487a, hsa-mir-3196, hsa-mir-196b, hsa-mir-128-1, hsa-mir-326, hsa-mir-18b, hsa-mir-515-2, hsa-let-7e, hsa-mir-935,
hsa-mir-624, hsa-mir-92b, hsa-mir-31, hsa-mir-101-2, hsa-mir-675, hsa-mir-544a, hsa-mir-148b, hsa-mir-103a-2, hsa-mir-520h, hsa-mir-152, hsa-mir-922, hsa-mir-522, hsa-mir-599, hsa-mir-200a, hsa-mir-370, hsa-mir-148a, hsa-mir-617, hsa-mir-490, hsa-mir-544b, hsa-mir-942, hsa-mir-591, hsa-mir-214, hsa-mir-33b, hsa-mir-513c, hsa-mir-218-2,
hsa-mir-636, hsa-mir-1285-2, hsa-mir-873, hsa-mir-205, hsa-mir-296, hsa-mir-202, hsa-mir-34c, hsa-mir-590, hsa-mir-361, hsa-mir-638, hsa-mir-130b, hsa-mir-518a-2, hsa-mir-1915, hsa-mir-1260a, hsa-mir-155, hsa-mir-331, hsa-mir-99b, hsa-mir-637, hsa-mir-384, hsa-mir-519a-1, hsa-mir-517c, hsa-mir-21, hsa-mir-520g, hsa-mir-210, hsa-mir-136,
hsa-mir-17, hsa-mir-1302-6, hsa-mir-944, hsa-mir-885, hsa-mir-521-1, hsa-mir-32, hsa-mir-376b, hsa-mir-517a, hsa-mir-662, hsa-mir-659, hsa-mir-30b, hsa-mir-548d-1, hsa-mir-27b, hsa-let-7c, hsa-mir-506, hsa-mir-520f, hsa-mir-325, hsa-mir-598, hsa-mir-483, hsa-mir-15a, hsa-mir-495, hsa-mir-320e, hsa-mir-524, hsa-mir-518c, hsa-mir-1469,
hsa-mir-941-4, hsa-mir-188, hsa-mir-145, hsa-mir-494, hsa-mir-340, hsa-mir-376a-1, hsa-mir-181a-1, hsa-mir-149, hsa-mir-583, hsa-mir-93, hsa-mir-221, hsa-mir-224, hsa-mir-1471, hsa-mir-933, hsa-mir-383, hsa-mir-625, hsa-mir-610, hsa-mir-103b-2, hsa-mir-1234, hsa-mir-182, hsa-mir-132, hsa-mir-489, hsa-mir-302e, hsa-mir-15b, hsa-mir-635,
hsa-mir-302f, hsa-mir-767, hsa-mir-642a, hsa-mir-1246, hsa-mir-147b, hsa-mir-3179-1, hsa-mir-2110, hsa-mir-139, hsa-mir-3148, hsa-mir-1247, hsa-mir-378b, hsa-mir-409, hsa-mir-375, hsa-mir-513a-1, hsa-mir-92a-2, hsa-mir-711, hsa-mir-194-2, hsa-mir-621, hsa-mir-300, hsa-mir-520d, hsa-mir-450a-1, hsa-mir-1302-4, hsa-mir-1290, hsa-mir-29b-1, hsa-mir-3163,
hsa-mir-510, hsa-mir-181b-2, hsa-mir-377, hsa-mir-9-3, hsa-mir-16-2, hsa-mir-379, hsa-mir-410, hsa-mir-1297, hsa-mir-378d-1, hsa-mir-138-2, hsa-mir-577, hsa-mir-337, hsa-mir-1258, hsa-mir-523, hsa-mir-874, hsa-mir-548d-2, hsa-mir-411, hsa-mir-633, hsa-mir-608, hsa-mir-378c, hsa-mir-657, hsa-mir-151b, hsa-mir-629, hsa-mir-433, hsa-mir-1-2,
hsa-mir-320c-2, hsa-mir-1302-7, hsa-mir-138-1, hsa-mir-338, hsa-mir-548b, hsa-mir-1285-1, hsa-mir-574, hsa-mir-1302-2, hsa-mir-1827, hsa-mir-374b, hsa-mir-297, hsa-mir-103b-1, hsa-mir-195, hsa-mir-516a-2, hsa-mir-507, hsa-mir-1233-2, hsa-mir-192, hsa-mir-196a-1, hsa-mir-1179, hsa-mir-521-2, hsa-mir-181b-1, hsa-mir-504, hsa-mir-532, hsa-mir-191, hsa-mir-222,
hsa-mir-378d-2, hsa-mir-193a, hsa-mir-24-2, hsa-mir-18a, hsa-mir-592, hsa-mir-603, hsa-mir-4306, hsa-mir-30d, hsa-mir-3940, hsa-mir-27a, hsa-mir-212, hsa-mir-197, hsa-mir-125a, hsa-mir-302a, hsa-mir-499b, hsa-mir-181a-2, hsa-mir-561, hsa-mir-448, hsa-mir-1249, hsa-mir-1293, hsa-mir-34a, hsa-mir-941-3, hsa-mir-525, hsa-mir-658, hsa-mir-614,
hsa-mir-516a-1, hsa-mir-1245a, hsa-mir-454, hsa-mir-564, hsa-mir-513b, hsa-mir-3130-1, hsa-mir-181c, hsa-mir-519e, hsa-let-7g, hsa-mir-526a-1, hsa-mir-3130-2, hsa-mir-661, hsa-mir-551a, hsa-mir-493, hsa-mir-329-1, hsa-mir-520a, hsa-mir-654, hsa-mir-548c, hsa-mir-16-1, hsa-mir-584, hsa-mir-612, hsa-mir-545, hsa-mir-663b, hsa-mir-140, hsa-mir-103a-1,
hsa-let-7f-2, hsa-mir-766, hsa-mir-183, hsa-mir-23b, hsa-mir-572, hsa-mir-512-2, hsa-mir-509-1, hsa-mir-133b, hsa-mir-424, hsa-mir-342, hsa-mir-147a, hsa-mir-1296, hsa-mir-744, hsa-mir-548a-1, hsa-mir-514a-3, hsa-mir-1303, hsa-mir-1229, hsa-mir-1183, hsa-mir-548a-3, hsa-mir-133a-1, hsa-mir-1909, hsa-mir-589, hsa-mir-24-1, hsa-mir-1181, hsa-mir-134,
hsa-mir-320b-2, hsa-let-7i, hsa-mir-302b, hsa-mir-150, hsa-mir-640, hsa-mir-1-1, hsa-mir-539, hsa-mir-520b, hsa-mir-550a-2, hsa-mir-1224, hsa-mir-208a, hsa-mir-151a, hsa-mir-526b, hsa-mir-425, hsa-mir-596, hsa-mir-371a, hsa-mir-125b-2, hsa-mir-431, hsa-mir-570, hsa-mir-429, hsa-mir-601, hsa-mir-7-1, hsa-mir-1202, hsa-mir-660, hsa-mir-144,
hsa-mir-501, hsa-mir-1302-5, hsa-mir-421, hsa-mir-142, hsa-mir-30c-1, hsa-mir-367, hsa-mir-105-1, hsa-mir-185, hsa-mir-1286, hsa-mir-516b-2, hsa-mir-3179-2, hsa-mir-622, hsa-mir-4257, hsa-mir-223, hsa-mir-129-1, hsa-mir-432, hsa-mir-1322, hsa-mir-106b, hsa-mir-204, hsa-mir-369, hsa-mir-3179-3, hsa-mir-194-1, hsa-mir-938, hsa-mir-330, hsa-mir-552,
hsa-mir-627, hsa-mir-190a, hsa-mir-200c, hsa-mir-196a-2, hsa-mir-378e, hsa-mir-450b, hsa-mir-1299, hsa-mir-135a-2, hsa-mir-127, hsa-mir-10a, hsa-mir-22, hsa-mir-632, hsa-mir-154, hsa-mir-663a, hsa-mir-527, hsa-mir-365a, hsa-mir-1273c, hsa-mir-146a, hsa-mir-512-1, hsa-mir-96, hsa-mir-508, hsa-mir-526a-2, hsa-mir-107, hsa-mir-193b, hsa-let-7f-1,
hsa-mir-19b-2, hsa-mir-362, hsa-mir-1301, hsa-mir-648, hsa-mir-320d-2, hsa-mir-642b, hsa-mir-491, hsa-mir-122, hsa-mir-1305, hsa-mir-3186, hsa-mir-335, hsa-mir-519d, hsa-mir-320d-1, hsa-mir-760, hsa-mir-143, hsa-mir-550a-3, hsa-mir-595, hsa-mir-215, hsa-mir-499a, hsa-mir-378a, hsa-mir-200b, hsa-mir-519c, hsa-mir-365b, hsa-mir-509-3, hsa-mir-329-2,
hsa-mir-557, hsa-mir-1302-3, hsa-mir-1231, hsa-mir-519a-2, hsa-mir-520c, hsa-let-7a-1, hsa-mir-1323, hsa-mir-567, hsa-mir-339, hsa-mir-208b, hsa-mir-302c, hsa-mir-485, hsa-mir-655, hsa-mir-153-2, hsa-mir-1302-1, hsa-mir-647, hsa-mir-550a-1, hsa-mir-323b, hsa-mir-216b, hsa-mir-298, hsa-mir-7-3, hsa-mir-30e, hsa-mir-497, hsa-mir-451b, hsa-mir-9-1,
hsa-mir-668, hsa-mir-29c, hsa-mir-769, hsa-mir-28, hsa-mir-34b, hsa-mir-500b, hsa-mir-7-2, hsa-mir-641, hsa-mir-19a, hsa-mir-498, hsa-mir-487b, hsa-mir-542, hsa-mir-518b, hsa-mir-374a, hsa-mir-758, hsa-mir-382, hsa-let-7d, hsa-mir-346, hsa-mir-211, hsa-mir-582, hsa-mir-602
